Organism: Homo sapiens
Source: Rat Genome Database disease ontology annotations
Evidence codes: EXP inferred from experiment; IAGP association of genotype and phenotype

Genes annotated directly (60):
- ACTB (actin beta): IAGP from ClinVar; IAGP from ClinVar PMID:25741868
- ARID1B (AT-rich interaction domain 1B): IAGP from ClinVar PMID:17576681; IAGP from ClinVar PMID:23815551; IAGP from ClinVar PMID:25674384; 1 more
- ARX (aristaless related homeobox): IAGP from ClinVar PMID:25741868
- AUTS2 (activator of transcription and developmental regulator AUTS2): IAGP from ClinVar PMID:31474318
- BMP2 (bone morphogenetic protein 2): IAGP from ClinVar PMID:25741868
- BRD2 (bromodomain containing 2): IAGP from ClinVar PMID:25741868
- CARM1 (coactivator associated arginine methyltransferase 1): IAGP from ClinVar PMID:25741868
- CBS (cystathionine beta-synthase): IAGP from ClinVar PMID:10363126
- CDH2 (cadherin 2): IAGP from ClinVar PMID:25741868
- CLCN3 (Cl-/H+ antiporter 3): IAGP from ClinVar PMID:25741868
- COL11A1 (collagen type XI alpha 1 chain): IAGP from ClinVar PMID:25741868
- COL4A1 (collagen type IV alpha 1 chain): IAGP from ClinVar PMID:16199547; IAGP from ClinVar PMID:25741868
- CREBBP (CREB binding lysine acetyltransferase): IAGP from ClinVar PMID:12070251
- DCC (DCC netrin 1 receptor): EXP from CTD PMID:28250454; IAGP from ClinVar; IAGP from ClinVar PMID:21681106; 3 more
- DDX11 (DEAD/H-box helicase 11): IAGP from ClinVar PMID:25741868
- DDX3X (DEAD-box helicase 3 X-linked): IAGP from ClinVar PMID:22722829
- DEAF1 (DEAF1 transcription factor): IAGP from ClinVar PMID:25741868
- DHCR7 (7-dehydrocholesterol reductase): IAGP from ClinVar PMID:10814720
- EP300 (EP300 lysine acetyltransferase): IAGP from ClinVar PMID:25741868
- EPG5 (ectopic P-granules 5 autophagy tethering factor): IAGP from ClinVar PMID:25741868
- ERCC2 (ERCC excision repair 2, TFIIH core complex helicase subunit): IAGP from ClinVar PMID:25741868
- ERCC6 (ERCC excision repair 6, chromatin remodeling factor): IAGP from ClinVar PMID:18414213
- FGFR2 (fibroblast growth factor receptor 2): IAGP from ClinVar PMID:10067911
- FLNA (filamin A): IAGP from ClinVar PMID:25741868
- FOXG1 (forkhead box G1): IAGP from ClinVar PMID:19564653; IAGP from ClinVar PMID:25741868
- GABRG2 (gamma-aminobutyric acid type A receptor subunit gamma2): IAGP from ClinVar PMID:25741868
- HCFC1 (host cell factor C1): IAGP from ClinVar PMID:25741868
- IDH2 (isocitrate dehydrogenase (NADP(+)) 2): IAGP from ClinVar PMID:20171147
- INTS6 (integrator complex subunit 6): IAGP from ClinVar PMID:25741868
- KANSL1 (KAT8 regulatory NSL complex subunit 1): IAGP from ClinVar PMID:20301783; IAGP from ClinVar PMID:24056718
- KDM3B (lysine demethylase 3B): IAGP from ClinVar PMID:25741868
- KIF7 (kinesin family member 7): IAGP from ClinVar PMID:16199547; IAGP from ClinVar PMID:19666503
- KLHL7 (kelch like family member 7): IAGP from ClinVar PMID:25741868
- L1CAM (L1 cell adhesion molecule): IAGP from ClinVar PMID:10469653; IAGP from ClinVar PMID:25741868
- LRP2 (LDL receptor related protein 2): IAGP from ClinVar PMID:25741868
- MEF2C (myocyte enhancer factor 2C): IAGP from ClinVar PMID:25741868
- MID1 (midline 1): IAGP from ClinVar PMID:25741868
- NFIA (nuclear factor I A): IAGP from ClinVar PMID:25741868
- NOTCH3 (notch receptor 3): IAGP from ClinVar PMID:25741868
- NUSAP1 (nucleolar and spindle associated protein 1): IAGP from ClinVar PMID:25741868
- OTOG (otogelin): IAGP from ClinVar PMID:25741868
- PDHA1 (pyruvate dehydrogenase E1 subunit alpha 1): IAGP from ClinVar PMID:21914562; IAGP from ClinVar PMID:25741868
- PI4KA (phosphatidylinositol 4-kinase alpha): IAGP from ClinVar PMID:25741868
- PPA2 (inorganic pyrophosphatase 2): IAGP from ClinVar PMID:24033266
- PTCH1 (patched 1): IAGP from ClinVar PMID:11457640
- PYCR1 (pyrroline-5-carboxylate reductase 1): IAGP from ClinVar PMID:19576563
- RYR1 (ryanodine receptor 1): IAGP from ClinVar PMID:25658027; IAGP from ClinVar PMID:25741868
- SETD2 (SET domain containing 2, histone lysine methyltransferase): IAGP from ClinVar PMID:25741868
- SIN3A (SIN3 transcription regulator family member A): EXP from CTD PMID:27399968
- SLC12A6 (solute carrier family 12 member 6): IAGP from ClinVar PMID:12368912
- SLC25A1 (solute carrier family 25 member 1): IAGP from ClinVar PMID:23393310
- SMARCA4 (SWI/SNF related BAF chromatin remodeling complex subunit ATPase 4): IAGP from ClinVar PMID:25741868
- SMARCB1 (SWI/SNF related BAF chromatin remodeling complex subunit B1): IAGP from ClinVar PMID:25741868
- SPTAN1 (spectrin alpha, non-erythrocytic 1): IAGP from ClinVar PMID:25741868
- TCF20 (transcription factor 20): IAGP from ClinVar PMID:25741868
- TRAPPC12 (trafficking protein particle complex subunit 12): IAGP from ClinVar PMID:25741868
- TUBA1A (tubulin alpha 1a): IAGP from ClinVar PMID:20466733; IAGP from ClinVar PMID:25741868; IAGP from ClinVar PMID:31474318
- TUBB2B (tubulin beta 2B class IIb): IAGP from ClinVar PMID:22591407
- TUBB3 (tubulin beta 3 class III): IAGP from ClinVar PMID:18414213
- WDR81 (WD repeat domain 81): IAGP from ClinVar PMID:25741868

Genes annotated directly: IAGP from ClinVar (14):
- ARID1A (AT-rich interaction domain 1A)
- ARID2 (AT-rich interaction domain 2)
- ATAD3A (ATPase family AAA domain containing 3A)
- BORCS5 (BLOC-1 related complex subunit 5)
- CHMP1A (charged multivesicular body protein 1A)
- CLCN4 (Cl-/H+ antiporter 4)
- DDX54 (DEAD-box helicase 54)
- HIVEP2 (HIVEP zinc finger 2)
- KDM5B (lysine demethylase 5B)
- KMT2A (lysine methyltransferase 2A)
- PAK3 (p21 (RAC1) activated kinase 3)
- SHH (sonic hedgehog signaling molecule)
- SNF8 (SNF8 subunit of ESCRT-II)
- TCF12 (transcription factor 12)

Further genes annotated to more specific terms (208):
ABCA4, ACTN2, ADAR, ADCY5, AGO2, ALS2, ANKLE2, ARHGEF9, ARSB, ATM, ATP13A2, ATP1A3, ATP7A, ATRX, BDP1, BOC, BRAF, BRCA1, C12orf57, CACNA1A, CACNA1C, CACNA1S, CAPN1, CASK, CC2D2A,
CCDC88C, CDON, CEP290, CEP41, CHCHD10, CHD3, CHD7, CIC, CLCN1, CLN6, CNOT1, COL2A1, COL5A1, COL6A2, COL6A3, COL9A3, COX20, CP, CREB1, CRIPTO, CSMD1, CTCF, CTNNB1, CUL4B, DARS2,
DCX, DHDDS, DHX30, DISP1, DLL1, DMD, DNM1, DOK7, DYNC1H1, ECHS1, EHMT1, ELOVL4, EZH1, FA2H, FAT4, FGA, FGF8, FGFR1, FOXH1, FRMD4A, FUS, GABRB2, GAMT, GARS1, GAS1,
GBE1, GLI2, GLS, GNB1, GPKOW, GPSM2, GRIN1, GRIN2B, HECTD4, HFE, HNRNPDL, HSPB1, IFIH1, IGBP1, IGHMBP2, INO80, KAT6A, KCNB1, KCNC3, KCNJ2, KDM5C, KIF15, KIF1A, KIF4A, KIRREL3,
KMT2B, KMT2D, KMT2E, LAMA1, LAMA5, LMNA, LNP1, LNPK, LOC126862216, LOC126862571, LRP5, MAGEL2, MATN4, MBOAT7, MED12, MFSD8, MRPS16, MRPS34, MSTO1, MT-ATP6, MT-CO1, MT-ND4, MT-TH, MT-TK, MVK,
MYH7, MYO7A, NAA15, NDUFAF6, NHS, NODAL, NONO, NOSIP, NPTN, NSD1, NSD2, NUBPL, NUDT2, NUS1, OPA1, PAX5, PGAP1, PIEZO2, PIGN, PKD2, PLA2G6, PLCH1, PMPCB, POLG, POLR3A,
POMT2, PRKCE, PRRX1, PTEN, PTPN11, PUF60, RTN4IP1, SACS, SAMHD1, SATB2, SCN2A, SIX3, SLC1A4, SLC34A3, SLC6A1, SLC6A3, SMG6, SNRNP200, SPAST, SPG11, SPG7, SPOP, SPTB, STAG2, STT3A,
STUB1, SUFU, SUPT16H, TAF1, TAF8, TBC1D24, TBCD, TBCK, TBR1, TCEAL1, TFG, TGFB1, TGIF1, THAP1, TMCO1, TOMM70, TP53BP2, TRAPPC10, TRMU, TRPV4, TTN, TWSG1, UBAP1, UBE3A, USP9X,
VPS13A, VPS13D, WASHC5, YARS1, ZEB2, ZIC1, ZIC2, ZNF148

Disease: Agenesis of Corpus Callosum
Birth defect that results in a partial or complete absence of the CORPUS CALLOSUM. It may be isolated or a part of a syndrome (e.g., AICARDI'S SYNDROME; ACROCALLOSAL SYNDROME; ANDERMANN SYNDROME; and HOLOPROSENCEPHALY). Clinical manifestations include neuromotor skill impairment and INTELLECTUAL DISABILITY of variable severity.
Identifier: DOID:9001999
Synonyms: Absence of Corpus Callosum; Corpus Callosum Absence; Corpus Callosum Ageneses; Corpus Callosum Agenesis; Corpus Callosum Dysgenesis; Corpus Callosum Hypogenesis
Parent terms: is a Anatomical Pathological Conditions; is a Nervous System Malformations
Child terms with annotated genes: Vici syndrome (1); corpus callosum agenesis-intellectual disability-coloboma-micrognathia syndrome (1); neurodevelopmental disorder with dysmorphic facies and thin corpus callosum (1); spastic tetraplegia, thin corpus callosum, and progressive microcephaly (1); agenesis of corpus callosum, cardiac, ocular, and genital syndrome (1); agenesis of the corpus callosum with peripheral neuropathy (2); Donnai-Barrow syndrome (1); hereditary spastic paraplegia 11 (159); combined oxidative phosphorylation deficiency 2 (1); Temtamy syndrome (1); corpus callosum agenesis-abnormal genitalia syndrome (2); FG syndrome (3); holoprosencephaly (43); Aicardi syndrome (1); Chudley-Mccullough syndrome (2); Lissencephaly and Agenesis of Corpus Callosum (1); NEURODEVELOPMENTAL DISORDER WITH SEIZURES, SPASTICITY, AND COMPLETE OR PARTIAL AGENESIS OF THE CORPUS CALLOSUM (1); GLOBAL DEVELOPMENTAL DELAY, ABSENT OR HYPOPLASTIC CORPUS CALLOSUM, AND DYSMORPHIC FACIES (1); CORPUS CALLOSUM, AGENESIS OF, WITH FACIAL ANOMALIES AND CEREBELLAR ATAXIA (1); Partial Agenesis of Corpus Callosum (20); Braddock Carey Syndrome (1); NEURODEVELOPMENTAL DISORDER WITH EPILEPSY AND HYPOPLASIA OF THE CORPUS CALLOSUM (2); acrocallosal syndrome (5)
